# TG(24:1(15Z)/18:1(11Z)/22:5(4Z,7Z,10Z,13Z,16Z))

Organism: Homo sapiens
Source: Harmonizome dataset HMDB Metabolites of Enzymes
Set type: metabolite
Association: protein-metabolite associations by manual literature curation
Measurement: association by literature curation

Genes (34):
APOA1, APOA4, APOA5, APOB, APOC3, APOE, CD36, CEL, CES1, CETP, CPT1A, CPT1B, CPT2, DGAT1, DGAT2, LIPA, LIPC, LIPE, LIPF, LIPG, LPL, MGLL, MOGAT1, MOGAT2, MOGAT3,
MTTP, P4HB, PLB1, PNLIP, PNLIPRP1, PNLIPRP2, PNPLA3, PNPLA4, SLC27A1

Link: http://www.hmdb.ca/metabolites/HMDB52069
